no induction of antimicrobial peptide expression after injury
Caenorhabditis elegans, WormBase phenotype annotations

Animals exhibit no induction of expression of an antimicrobial peptide after an injury, unlike control animals.

Identifier: WBPhenotype:0002623
Synonyms: no induction of antimicrobial peptide expression after wounding
Parent terms: is a response to injury variant; is a antimicrobial gene expression reduced

Genes whose perturbation gives this phenotype (1):
- tba-2 (Tubulin alpha-2 chain): (RNAi) WBPaper00059214
